Compound: 1,10-phenanthroline
Species: Homo sapiens
Database: DSigDB
Evidence: ChEMBL activity

Targets (12):
- ATAD5 (ATPase family AAA domain containing 5): Potency 6510.4 nM
- BAZ2B (bromodomain adjacent to zinc finger domain 2B): Potency 1584.9 nM
- CBFB (core-binding factor subunit beta): Potency 8912.5 nM; Potency 1122.0 nM
- EHMT2 (euchromatic histone lysine methyltransferase 2): Potency 12589.3 nM
- HTT (huntingtin): Potency 10000.0 nM
- KDM4A (lysine demethylase 4A): Potency 28183.8 nM
- KDM4E (lysine demethylase 4E): Potency 251.2 nM
- MAPT (microtubule associated protein tau): Potency 28183.8 nM
- MTOR (mechanistic target of rapamycin kinase): Potency 46.5 nM; Potency 4645.1 nM
- NFE2L2 (NFE2 like bZIP transcription factor 2): Potency 5804.8 nM
- RUNX1 (RUNX family transcription factor 1): Potency 8912.5 nM; Potency 1122.0 nM
- TP53 (tumor protein p53): Potency 3162.3 nM
